Organism: Arabidopsis thaliana
Source: Plant Cistrome DAP-seq (O'Malley et al. 2016)
Assay: DAP-seq on native, methylated leaf genomic DNA
Peaks: 2834
Target rule: peak summit from 1,000 bp upstream to 200 bp downstream of the gene start

Genes with a peak near their start (850):
AT5G49250, HOG1, ATK5, DGK2, AT5G40645, VPS20.1, VPS45, MIR822, AT5G10780, AT1G52360, JAX1, AT4G12840, AT3G15410, AT4G21950, AT2G36720, AT5G09445, MTHFR1, AT2G04800, AT4G31490, CAX4, AT1G15900, AT5G60940, USP, VAMP724, UBQ1,
AT2G01020, AT3G11880, AT1G11490, SP1L3, AT5G42090, AT1G63840, AT1G11500, GNA1, ABCI17, GLY2, HYD1, AT2G27520, AT5G54830, AT1G57590, iPGAM2, AT5G60820, AT3G49520, AT2G29210, AT5G52550, CLPX, AT4G18030, AT4G01200, AT1G21738, SAF1, AT5G28040,
AT3G56750, AT1G74370, GH9B5, AT3G07950, AT1G65907, AT5G52980, QQS, AT1G14070, AT4G09190, AT4G24370, NF-YB12, NBS1, AT3G60380, AT5G26110, AT1G20460, AT4G38940, ATRER1C1, AT3G62285, AT5G20600, AT2G13547, AT3G24150, AT4G22212, FZR3, THO1, AT4G10265,
AT3G48830, AT1G20515, AT1G35190, AT3G18535, AT5G14050, AT4G16695, SMT3, AT5G46630, PPCK1, AT5G51790, ATSUV3, AT4G40042, AT1G64650, STL2P, MNS2, PDIL5-2, EMB2761, AT2G21960, AT1G63230, AT3G57785, AT2G02410, AT3G42786, AT1G26300, AT2G33690, MSRB9,
AT1G53660, AT4G34215, AT1G28860, AT2G01970, AT1G02020, CFIM-25, U6-26, RBP47A, SCPL27, SIC, WRNEXO, AT5G47490, AT5G01800, AT5G52552, TBL1, Tudor1, AT3G25719, AT2G16630, AT2G31725, CJD1, AT5G14560, AT4G01860, PEN2, CYP709B3, LRS1,
AT1G13910, AtkdsA1, AT3G25270, AT4G22235, AT3G46150, AT1G65220, BET10, UBQ14, PUB25, AT1G78850, AT1G59970, AT5G54400, AT1G06515, AT1G56140, AT2G01100, TOPII, TOC34, AT5G59732, AT1G12320, AT3G18470, RBL13, AT5G10160, AT3G46160, AT1G72500, NFXL2,
QUA1, GID1C, BZIP53, DL1C, AT5G62330, ARF1, AT4G12650, U2.2, AT5G48205, AT3G10750, GTE2, AT5G39250, AT2G34030, IDD14, CPSF73-II, SHM4, AT4G12850, AT3G02670, DREB1A, AT2G18270, AT5G56810, AT5G12090, TBL25, AT5G40190, dNK,
UGD2, AT5G57460, AT2G43240, PGSIP6, AT5G52620, AT3G43110, AT4G23470, AT5G60930, AT1G28850, AT5G54050, AT5G02210, AT1G80831, AT5G62340, AT5G44330, AT5G16410, CYP79A4P, AT4G35940, AT3G51200, AT3G06868, SHD, AT1G27710, KUP5, AT4G31480, AT1G45160, AHP5,
AT5G07572, AT1G14060, SIP1;2, AT5G09830, SCD1, AT1G24300, AT4G40045, AT1G13755, CYP71A14, AT2G24780, AT1G75420, NPX1, AT4G16670, AGP19, AT4G37685, SEP2, AT3G43240, SPL14, cPT1, AT5G16300, TIC21, AT5G59945, AT3G05220, AT1G20810, AT5G11980,
AT1G61860, AT5G20190, AT3G53611, AT3G04930, AT5G16890, WRKY36, AT3G10350, AT3G62370, AT2G45780, AT1G06510, AT4G26470, CDC48, AT4G14272, SS4, AT1G75870, DOT3, GRF2, AT3G28715, AT1G30880, CBL8, AT5G13845, AT3G10526, AT3G12587, RS31a, OCP3,
MCC1, RCE1, UGP2, AT2G30050, AT5G38890, AT5G60570, EIF4B1, TMN1, BLOS2, AT2G43160, AT2G16020, UVR3, AT2G34330, AT4G28230, TCP1, AT1G28870, AT4G02540, VPS28-2, AT5G47360, AT5G35740, REF6, HYP1, MIR162a, AT5G39990, AT1G54530,
GH9B7, MGP1, AT1G72030, COL3, AT3G43340, AT1G14230, AT4G03580, AT2G45403, OSB1, AT3G24929, AT1G28180, AT2G20562, REM1, AT1G11620, NDPK3, AT1G14225, SNM1, AT1G80360, AT2G10921, TSC10A, AT5G44220, AT3G49720, AT5G44310, AT3G18779, NACA3,
AT3G13062, ZIP4, MIR859, NIP6;1, AT3G26630, AT5G12450, AT4G12940, AT3G16900, AT4G26810, AT3G62780, GA20OX4, AT1G05720, AT5G51440, LSM1B, AT1G23700, AT1G50410, AT4G17540, AT2G42510, AT1G34041, VEP1, AT1G55590, MLP423, DEG9, APG9, AT4G32130,
AT1G60070, AT5G27300, AT5G49540, AT4G12270, AT5G10340, AT2G29040, AT4G10260, AT1G79980, AT4G08520, AT1G64470, AT1G34315, FRO1, AT5G43020, AT1G57620, AT2G37240, AT1G76570, AT3G62580, AT4G34880, AT2G29000, AT3G43432, CDC6, AT2G25305, PIS2, AT4G29200, AT2G34655,
GSTU7, AT5G24352, AT5G15610, GLN1;5, AT3G43250, MIR774a, AT1G14650, AT2G33950, AT1G01910, AT5G53480, CSI1, AT2G37195, AT3G08890, AT1G22800, TFIIIA, SYP32, AT3G61389, AT5G61910, PLC4, AT2G29679, CYCP3;2, AT3G61180, AT1G27540, SETH3, VHA-A,
SYP124, AT4G38260, AT1G50000, AT2G27130, AT2G34350, LGO, AT4G33540, ORP1D, ATGRIP, AT2G04305, MEF1, ARI15, AT1G51400, PK3, AT2G14255, AT3G13857, SNRK2.4, AT1G79100, TRFL3, AT5G59450, AT3G44428, AT2G44925, AT1G53210, AT5G27967, PnsL2,
RMI1, AT3G46875, AT7SL-1, AT3G61340, EIF4B2, TUA6, AT3G02555, AT1G01230, PAKRP1, AT3G48209, AT2G37110, RRP4, AT1G50575, AT2G37960, GRF3, AT1G32650, SETH2, ECP63, AT4G13650, AUG5, AT1G47970, AT5G55520, AT4G18230, AT1G16860, LCR75,
H2AXA, AT2G17705, ARFA1F, AT1G14430, ADL6, AT4G01865, APY1, KINESIN-13A, UGD3, ASD1, MSRB7, AT1G04700, AT3G06310, EICBP.B, AT1G32660, AT4G30760, VGT1, PRA1.B4, AT1G28880, AT4G08730, AT59, CAP1, TUB8, AT3G01160, MIR395d,
AT3G62422, AT1G72020, AT1G32220, AT1G66070, AT4G09649, PPAN, AT1G52650, AT1G27430, AT1G78865, AT2G17975, AT2G01021, CYN, AT5G64010, AT4G14920, AT3G11130, AT2G01023, RABH1e, AT5G20610, AT5G24340, AT4G31470, ACBP6, VTI1B, AT1G20040, MAT3, AT4G27700,
AT2G40280, RBL3, AT4G12930, ERMO2, AT5G25070, AT1G76020, CSLC6, AT3G25099, AT5G24490, ATG8H, NSF, GTE7, DEG14, DPD1, AT3G02510, AT2G16019, AT5G53310, AT3G26250, AT5G64541, RVE2, AT5G28740, AT1G78915, RAN3, AT5G35926, ACLA-2,
AT3G01400, MIR773a, FIP1, AT3G17400, MYB70, AT1G75140, PP7, GGT4, AT3G58660, AT1G52220, AT2G42770, AT2G38365, AT5G66810, AT5G48210, AtLEA4-1, XRCC3, AT3G59590, AT1G23130, AT1G76740, AT3G10900, AT1G61170, AT5G12850, AT5G48020, AT5G39024, AT5G37930,
RPN12b, AT5G47480, AT4G26965, AT1G09640, AT3G21215, CRB, AT1G79710, GCL2, CASP, FIP1[V], AT1G04420, LIP1, AT1G76640, AT5G38378, AT4G12640, SLOMO, XPL1, AGD6, GNL1, NIMIN1, AT3G16750, AT4G31430, AT5G45290, MYB89, AT4G19900,
EIF2, AT4G32470, AT5G02385, AT4G30400, AT4G14548, AT5G42530, AT2G26680, MIR173, ATXR6, AT5G58000, AT4G12810, STR16, AT3G61390, CPL3, AT1G76185, AT5G65260, AT4G01920, NET1A, KCS10, AT3G02960, AT3G54400, AT1G25550, AT4G18060, LOG7, MIR166a,
AT1G52640, AT4G40040, AT4G18070, AT4G17420, AT1G47655, AT2G08986, AT2G15240, SOUL-1, AT5G46260, AT3G16650, HSP91, HTA11, AT3G53730, AT3G50123, AT2G39960, EDA5, AT3G02468, AT2G36650, RGTA1, MIR319a, AT2G07521, AT5G17960, PGK, AT2G32520, GASA4,
AT3G62450, ATOZI1, AT1G10400, AT5G55800, AT5G11230, ACO3, AT1G12015, AT3G46600, AT2G24696, AT2G37230, AT5G16420, RGP2, ECT8, AT3G61010, ADK2, ATSLY1, EARLI1, AT2G41082, AT3G14205, NOP10, MEE53, AT2G41360, LCR53, MAPR4, AT2G05720,
AT3G23660, AT1G08890, SPR1, ARFA1D, AT4G30260, AT4G29260, CXIP2, AT5G11820, HSBP, AXS2, RPS19, MIR403, AGP15, AT5G27230, BGLU22, AT4G02725, AT3G25720, AT4G17240, AT2G37470, AT5G09850, AT1G12310, AT1G05290, AT5G14430, AT2G15280, AT3G14075,
TRANS11, AT2G30680, AT3G17998, AT5G58210, AT4G10140, EGY2, AT1G70270, AT4G02800, PRSL1, CGR3, GATA11, TUA4, AT5G43670, AT1G18440, AT1G62020, HY5, PR5, LSH1, AT3G48510, AT5G24480, AT4G38932, AT3G14780, AT4G23460, AT1G05740, FTSH12,
AT3G27220, AGL16, TUA2, MIR158b, VAP27-1, SGT1B, AT3G55410, AT1G18430, AT1G26590, AT4G26940, AT1G04430, AT4G03090, ZF3, AT2G13550, PBD2, AT3G08630, IRX9-L, AT3G03140, AT1G21327, ARAD1, PDC2, AT2G43280, Cand1, AT5G14410, TMO6,
SARD1, AT2G39630, TPLATE, AT3G58035, VLN1, AT5G44585, AT1G48580, AT1G75960, AT1G18560, AT4G29548, AT5G43455, AT4G08740, RPA70D, AT2G42780, AT1G04890, AT5G61620, AT5G36290, CPK2, SNOR111, AT1G30890, GAUT11, AT1G36050, AT4G32285, SEC61 BETA, GH9A1,
MTACP-1, AT5G46090, RPC14, AT3G24460, AT4G39986, YSL7, EMB2024, AT1G54050, AT3G20170, AT5G37920, AT4G32475, GXM2, AT1G20800, DRL1, PMP, AT4G24380, DEG16, AT2G12461, CNX2, AT5G27950, AT4G16380, MUR1, AT3G29633, AT5G66270, AT3G52765,
AT5G42150, AT3G24542, AT2G19460, AT4G30650, AT5G35160, AT2G29020, ATMDAR2, ORC1B, AT5G26114, EYE, AT5G65570, AT3G12585, NAP1;3, AT2G04810, SUT2, AT4G31420, AT5G17190, AT3G58180, AT1G09195, MEE55, AT1G63750, AT3G61715, AT5G19221, AT5G26790, AT1G09200,
AT2G14835, AT2G06420, AT4G14500, AT3G06320, AGF1, AT5G54095, AT5G54970, iqd33, AGP18, AT1G07885, SCAB1, AT2G28480, TPR5, ARI16, AT1G71940, AT1G78840, AT4G14160, FDM1, VHA-A1, AT3G15300, OTP85, emb1644, NAI2, PIPK10, AT5G35995,
SUB1, TUA3, AT5G25080, AT5G02430, AT5G17120, AT5G20885, AT3G01323, AT1G50630, AT1G34340, EMB2757, FACE2, GSTU26, AT3G14740, MES16, AT1G78895, AT1G80745, AT1G11560, AT3G27230, LETM1, AT1G71410, AT5G02420, AT2G34150, AT1G16858, MTO3, AT3G12190,
OTP84, AT3G06895, NRAMP1, AT3G62280, AT1G01920, GER2, MIR394a, TPR7, AT1G03670, AT5G20660, PDH-E1 ALPHA, STOP1, ACD32.1, VPS25, AT5G08350, GONST4, AT1G52350, PBG1, RABG3A, AT3G16895, AT3G13061, RWA2, AT4G26095, AT2G39860, AT3G59070

Regulon: GATA12 binding targets
Family: C2C2gata
Product: GATA transcription factor 12
GEO sample: GSM1925209
